Organism: Rattus norvegicus
Source: miRDB v6.0
Method: targets predicted by MirTarget, scored from 50 to 100; a score above 80 is most likely real

Predicted targets, score 80 to 90 (25):
- Arid4b (AT-rich interaction domain 4B)
- Crebrf (CREB3 regulatory factor)
- Elovl7 (ELOVL fatty acid elongase 7)
- Gen1 (GEN1 structure-specific endonuclease)
- Gpatch1 (G patch domain containing 1)
- Hecw2 (HECT, C2 and WW domain containing E3 ubiquitin protein ligase 2)
- Kcnh1 (potassium voltage-gated channel subfamily H member 1)
- Kctd10 (potassium channel tetramerization domain containing 10)
- Map4 (microtubule-associated protein 4)
- Med18 (mediator complex subunit 18)
- Meis1 (Meis homeobox 1)
- Nop58 (NOP58 ribonucleoprotein)
- Nsg1 (neuronal vesicle trafficking associated 1)
- Pcyt1a (phosphate cytidylyltransferase 1A, choline)
- Prkaa1 (protein kinase AMP-activated catalytic subunit alpha 1)
- Rrs1 (regulator of ribosome synthesis 1)
- Selenot (selenoprotein T)
- Srsf4 (serine and arginine rich splicing factor 4)
- Stradb (STE20 related adaptor beta)
- Tle1 (TLE family member 1, transcriptional corepressor)
- Tmem47 (transmembrane protein 47)
- Tnrc6b (trinucleotide repeat containing adaptor 6B)
- Vps26c (VPS26 endosomal protein sorting factor C)
- Zfp385a (zinc finger protein 385A)
- Zfp777 (zinc finger protein 777)

Predicted targets, score 90 to 100 (10):
- Arcn1 (archain 1 coat protein complex I subunit delta)
- Cspp1 (centrosome and spindle pole associated protein 1)
- Fbxo28 (F-box protein 28)
- Naa35 (N(alpha)-acetyltransferase 35, NatC auxiliary subunit)
- Nxpe3 (neurexophilin and PC-esterase domain family, member 3)
- Polr2d (RNA polymerase II subunit D)
- Ppp4r1 (protein phosphatase 4, regulatory subunit 1)
- Reep3 (receptor accessory protein 3)
- Smim13 (small integral membrane protein 13)
- Tmem170b (transmembrane protein 170B)

Transcript models since retired from RefSeq, score 80 or more (2):
- NM_001108213
- NM_001109374

microRNA: rno-miR-351-3p
